Organism: Rattus norvegicus
Source: Gene Ontology annotations
Aspect: biological process
Evidence codes: ISO sequence orthology

Genes annotated directly (1):
- Ajap1 (adherens junctions associated protein 1): involved in, ISO

GO term: regulation of polarized epithelial cell differentiation
Any process that modulates the frequency, rate or extent of polarized epithelial cell differentiation.
Identifier: GO:0030860
Parent terms: is a regulation of epithelial cell differentiation; is a regulation of animal organ morphogenesis
Regulates: regulates polarized epithelial cell differentiation
